Organism: Homo sapiens
Source: Rat Genome Database Pathway Ontology annotations
Evidence codes: IDA direct assay; ISO sequence orthology; TAS traceable author statement

Genes annotated directly (5):
- MME (membrane metalloendopeptidase): TAS PMID:15638741; TAS PMID:16520407
- ACE2 (angiotensin converting enzyme 2): TAS PMID:15638741
- MAS1 (MAS1 proto-oncogene, G protein-coupled receptor): ISO PMID:16520407
- ACE (angiotensin I converting enzyme): IDA PMID:15283675
- AGT (angiotensinogen): ISO PMID:15951342

Pathway: angiotensin (1-7) signaling pathway
Angiotensin (1-7) is derived from angiotensin II through the action of angiotensin converting enzyme 2 (ACE2) or from angiotensin I through the action of neutral endopeptidase (NEP). Angiotensin (1-7) signaling appears to have a vasodilatory effect but the exact action of this peptide in humans remains to be established.
Identifier: PW:0000529
Parent terms: is a angiotensin signaling pathway
